microRNA set: glycosphingolipid biosynthetic process (GO:0006688)
Species: Mus musculus
Database: miEAA, GO Annotations indirect mature

microRNAs (43):
- mmu-miR-692
- mmu-miR-1981-5p
- mmu-miR-15a-5p
- mmu-miR-297a-5p
- mmu-miR-301b-3p
- mmu-miR-466l-5p
- mmu-miR-669c-3p
- mmu-miR-466m-5p
- mmu-miR-466k
- mmu-miR-466f-3p
- mmu-miR-466i-5p
- mmu-miR-190a-5p
- mmu-miR-466i-3p
- mmu-miR-466e-5p
- mmu-miR-466q
- mmu-miR-363-5p
- mmu-miR-362-3p
- mmu-miR-329-3p
- mmu-miR-669m-5p
- mmu-miR-466a-5p
- mmu-miR-136-5p
- mmu-miR-466d-5p
- mmu-miR-223-3p
- mmu-miR-1971
- mmu-miR-466j
- mmu-miR-467f
- mmu-miR-9-5p
- mmu-miR-24-3p
- mmu-miR-30e-5p
- mmu-miR-466n-5p
- mmu-let-7b-5p
- mmu-miR-3089-5p
- mmu-miR-466p-5p
- mmu-miR-1195
- mmu-miR-1187
- mmu-miR-5125
- mmu-miR-466h-5p
- mmu-miR-149-5p
- mmu-miR-218-5p
- mmu-miR-3471
- mmu-miR-3110-5p
- mmu-miR-17-5p
- mmu-miR-19b-3p
